Pathway: G2 M DNA damage checkpoint
Species: Rattus norvegicus
Database: Reactome, Enrichment Map gene sets
Identifier: 10183765
Note: members projected from human orthologs

Genes (70):
Abraxas1, Atm, Atr, Atrip, Babam1, Babam2, Bard1, Blm, Brca1, Brcc3, Brip1, Ccna1, Ccna2, Ccnb1, Cdc25c, Cdk1, Chek1, Chek2, Dna2, ENSRNOG00000066901, Exo1, H2ax, H2bc1, H2bc12, H2bc27,
H4c1, Herc2, Hist1h2bc, Hist1h2bo, Hist1h2bq, Hus1, Kat5, Mdc1, Mre11, Nbn, Nsd2, Pias4, Rad1, Rad17, Rad50, Rad9a, Rad9b, Rbbp8, Rfc2, Rfc3, Rfc4, Rfc5, Rhno1, Rmi1, Rmi2,
Rnf168, Rnf8, Rpa1, Rpa2, Rpa3, Sfn, Top3a, Topbp1, Tp53, Tp53bp1, Ube2v2, Uimc1, Wee1, Wrn, Ywhab, Ywhae, Ywhag, Ywhah, Ywhaq, Ywhaz
